Organism: Mus musculus
Source: PanglaoDB
Organ: Lungs
Germ layer: Endoderm

Canonical markers (36):
Ager, Akap5, Aqp3, Aqp5, Ccn2, Cldn18, Clic5, Col4a3, Col4a4, Crlf1, Cyp2b10, Cyp4b1, Egfl6, Emp2, Fstl3, Gprc5a, Gramd2a, Hopx, Icam1, Igfbp6, Krt7, Mex3b, Mmp11, P2rx7, Pdpn,
Pxdc1, Radil, Rtkn2, Scnn1a, Scnn1b, Scnn1g, Sec14l3, Sema3b, Sema3e, Smarca1, Vegfa

Cell type: Pulmonary alveolar type I cells
